Organism: Xenopus laevis
Source: Alliance of Genome Resources disease annotations
Further genes annotated only to more specific terms: 2908
Evidence codes: IEA electronic annotation

Associated genes (27):
- tp63.S (tumor protein p63 S homeolog): implicated via orthology, IEA based on TP63 (Hsa)
- wipi2.L (WD repeat domain, phosphoinositide interacting 2 L homeolog): implicated via orthology, IEA based on WIPI2 (Hsa)
- msx2.S (msh homeobox 2 S homeolog): implicated via orthology, IEA based on MSX2 (Hsa)
- trpm3.L (transient receptor potential cation channel, subfamily M, member 3 L homeolog): implicated via orthology, IEA based on TRPM3 (Hsa)
- tbxt.L (T-box transcription factor Tr L homeolog): implicated via orthology, IEA based on TBXT (Hsa)
- por.L (P450 (cytochrome) oxidoreductase L homeolog): implicated via orthology, IEA based on POR (Hsa)
- col27a1.S (collagen, type XXVII, alpha 1 S homeolog): implicated via orthology, IEA based on COL27A1 (Hsa)
- por.S (P450 (cytochrome) oxidoreductase S homeolog): implicated via orthology, IEA based on POR (Hsa)
- hs2st1.S (heparan sulfate 2-O-sulfotransferase 1 S homeolog): implicated via orthology, IEA based on HS2ST1 (Hsa)
- msx2.L (msh homeobox 2 L homeolog): implicated via orthology, IEA based on MSX2 (Hsa)
- tbxt.S (T-box transcription factor T S homeolog): implicated via orthology, IEA based on TBXT (Hsa)
- hoxa13.S (homeobox A13 S homeolog): implicated via orthology, IEA based on HOXA13 (Hsa)
- tbxt.2.L: implicated via orthology, IEA based on TBXT (Hsa)
- trpm3.S (transient receptor potential cation channel, subfamily M, member 3 S homeolog): implicated via orthology, IEA based on TRPM3 (Hsa)
- irf6.S (interferon regulatory factor 6 S homeolog): implicated via orthology, IEA based on IRF6 (Hsa)
- tbxt.2.S (T, brachyury homolog, gene 2 S homeolog): implicated via orthology, IEA based on TBXT (Hsa)
- pcdhgc4.S (protocadherin gamma subfamily C, 4 S homeolog): implicated via orthology, IEA based on PCDHGC4 (Hsa)
- irf6.2.S (interferon regulatory factor 6, gene 2 S homeolog): implicated via orthology, IEA based on IRF6 (Hsa)
- hs2st1.L (heparan sulfate 2-O-sulfotransferase 1 L homeolog): implicated via orthology, IEA based on HS2ST1 (Hsa)
- bmpr1b.S (bone morphogenetic protein receptor type 1B S homeolog): implicated via orthology, IEA based on BMPR1B (Hsa)
- tp63.L (tumor protein p63 L homeolog): implicated via orthology, IEA based on TP63 (Hsa)
- col27a1.L (collagen, type XXVII, alpha 1 L homeolog): implicated via orthology, IEA based on COL27A1 (Hsa)
- pcdhgc4.L (protocadherin gamma subfamily C, 4 L homeolog): implicated via orthology, IEA based on PCDHGC4 (Hsa)
- hoxa13.L (homeobox A13 L homeolog): implicated via orthology, IEA based on HOXA13 (Hsa)
- suz12.L (SUZ12, polycomb repressive complex 2 subunit L homeolog): implicated via orthology, IEA based on SUZ12 (Hsa)
- bmpr1b.L (bone morphogenetic protein receptor type 1B L homeolog): implicated via orthology, IEA based on BMPR1B (Hsa)
- irf6.2.L (interferon regulatory factor 6, gene 2 L homeolog): implicated via orthology, IEA based on IRF6 (Hsa)

Disease: musculoskeletal system disease
A disease of anatomical entity that occurs in the muscular and/or skeletal system.
Identifier: DOID:17
Synonyms: musculoskeletal disease; musculoskeletal diseases; orthopedic disorder; orthopedic disorders
Parent terms: is a disease of anatomical entity
Child terms with annotated genes: autoimmune disease of musculoskeletal system (513); musculoskeletal system cancer (421); muscular disease (759); bone disease (1462); cartilage disease (280); neuromuscular disease (1023); connective tissue disease (1928); Jaw Diseases (170); Foot Deformities (57); Musculoskeletal Abnormalities (879); Hand Deformities (95)
